# establishment of planar polarity

Organism: Homo sapiens
Source: miEAA, miRPathDB GO Biological process mature

microRNAs (8):
hsa-miR-331-3p, hsa-miR-324-5p, hsa-miR-31-5p, hsa-miR-744-5p, hsa-miR-574-3p, hsa-miR-221-3p, hsa-miR-487b-3p, hsa-miR-92a-3p
